Organism: Saccharomyces cerevisiae S288C
Source: Saccharomyces Genome Database phenotype annotations

Genes whose perturbation gives this phenotype (1):
- UPS1 (Ups1p): null, classical genetics, early apoptosis rate is elevated in the unstressed null mutant relative to wt; based on Annexin V-FI PMID:37222845; null, classical genetics, UVC (240J/m2), early apoptosis rate is elevated in the UVC treated null mutant relative to wt, based on Annexin V-F PMID:37222845

Phenotype: apoptosis: increased rate
An energy-dependent, programmed form of cell death that is characterized by phenotypic markers such as increased levels of reactive oxygen species (often detected via DHE staining), externalization of phosphatidylserine (measured by annexin V staining), and DNA fragmentation (detected using the TUNEL assay). Other processes observed during apoptosis include chromosome condensation and breakdown of mitochondria, including loss of membrane potential and release of cytochrome c. Cells undergoing apoptosis do not lose plasma membrane integrity (measured by propidium iodide staining) until late in the process.
